resistance to chemicals: decreased (gliotoxin)
Saccharomyces cerevisiae S288C, Saccharomyces Genome Database phenotype annotations

Parent terms: is a resistance to chemicals: decreased

Genes whose perturbation gives this phenotype (33):
- ACC1 (acetyl-CoA carboxylase ACC1): null, heterozygous diploid, systematic mutation set PMID:14718172
- ALD6 (aldehyde dehydrogenase (NADP(+)) ALD6): null, homozygous diploid, systematic mutation set PMID:24360837
- ARC19 (Arc19p): null, heterozygous diploid, systematic mutation set PMID:14718172
- BRO1 (Bro1p): null, homozygous diploid, systematic mutation set PMID:24360837
- CCZ1 (Ccz1p): null, homozygous diploid, systematic mutation set PMID:24360837
- ERG28 (Erg28p): null, heterozygous diploid, systematic mutation set PMID:14718172
- FET4 (Fet4p): null, homozygous diploid, systematic mutation set PMID:24360837
- GCS1 (GTPase-activating protein GCS1): null, homozygous diploid, systematic mutation set PMID:24360837
- GYP1 (GTPase-activating protein GYP1): null, homozygous diploid, systematic mutation set PMID:24360837
- HIS3 (imidazoleglycerol-phosphate dehydratase HIS3): null, heterozygous diploid, systematic mutation set PMID:14718172
- MON1 (guanine nucleotide exchange factor MON1): null, homozygous diploid, systematic mutation set PMID:24360837
- MRPL19 (mitochondrial 54S ribosomal protein uL11m MRPL19): null, heterozygous diploid, systematic mutation set PMID:14718172
- NPL3 (mRNA-binding protein NPL3): null, homozygous diploid, systematic mutation set PMID:24360837
- PDR16 (phosphatidylinositol transporter): null, homozygous diploid, systematic mutation set PMID:24360837
- PEP7 (phosphatidylinositol-3-phosphate binding protein): null, homozygous diploid, systematic mutation set PMID:24360837
- RNH70 (Rnh70p): null, homozygous diploid, systematic mutation set PMID:24360837
- SPT3 (transcriptional regulator SPT3): null, homozygous diploid, systematic mutation set PMID:24360837
- SRN2 (ESCRT-I subunit protein SRN2): null, homozygous diploid, systematic mutation set PMID:24360837
- STP22 (ubiquitin-binding ESCRT-I subunit protein STP22): null, homozygous diploid, systematic mutation set PMID:24360837
- THI6 (bifunctional hydroxyethylthiazole kinase/thiamine-phosphate diphosphorylase): null, heterozygous diploid, systematic mutation set PMID:14718172
- VMA21 (Vma21p): null, homozygous diploid, systematic mutation set PMID:24360837
- VPH1 (H(+)-transporting V0 sector ATPase subunit a): null, homozygous diploid, systematic mutation set PMID:24360837
- VPH2 (Vph2p): null, homozygous diploid, systematic mutation set PMID:24360837
- VPS24 (ESCRT-III subunit protein VPS24): null, homozygous diploid, systematic mutation set PMID:24360837
- VPS27 (ESCRT-0 subunit protein VPS27): null, homozygous diploid, systematic mutation set PMID:24360837
- VPS4 (AAA family ATPase VPS4): null, homozygous diploid, systematic mutation set PMID:24360837
- YDL041W: null, homozygous diploid, systematic mutation set PMID:24360837
- YDR433W: null, homozygous diploid, systematic mutation set PMID:24360837
- YHR022C (uncharacterized protein): null, heterozygous diploid, systematic mutation set PMID:14718172
- YMR306C-A: null, heterozygous diploid, systematic mutation set PMID:14718172
- YPL062W (uncharacterized protein): null, homozygous diploid, systematic mutation set PMID:24360837
- YPR089W (uncharacterized protein): null, homozygous diploid, systematic mutation set PMID:24360837
- ZRT1 (high-affinity Zn(2+) transporter ZRT1): null, homozygous diploid, systematic mutation set PMID:24360837
